microRNA set: Sh3gl2
Species: Mus musculus
Database: miEAA, miRTarBase mature

microRNAs (1):
- mmu-miR-1969
